Gene list: Food-Protein Induced Enterocolitis Syndrome
Species: Homo sapiens
Database: Harmonizome dataset DisGeNET Gene-Disease Associations
Link: https://www.disgenet.org/browser/0/1/0/C4268599
Set type: disease
Association: gene-disease associations curated from genetic association studies
Measurement: genetic association by data aggregation from genome-wide association and other genetic association studies

Genes (8):
- CD69 (CD69 molecule)
- CRP (C-reactive protein)
- CXCL8 (C-X-C motif chemokine ligand 8)
- IL10 (interleukin 10)
- IL2 (interleukin 2)
- IL5 (interleukin 5)
- IL9 (interleukin 9)
- TNF (tumor necrosis factor)
